GO0000187 activation of mapk activity
Homo sapiens, miEAA, miRWalk GO mature

microRNAs (142):
- hsa-let-7a-5p
- hsa-let-7b-5p
- hsa-let-7c-5p
- hsa-let-7d-5p
- hsa-let-7f-5p
- hsa-let-7i
- hsa-let-7i-5p
- hsa-miR-1-3p
- hsa-miR-100-5p
- hsa-miR-101-3p
- hsa-miR-103a-3p
- hsa-miR-10a-5p
- hsa-miR-122-5p
- hsa-miR-1226-3p
- hsa-miR-1226-5p
- hsa-miR-1229-3p
- hsa-miR-124-3p
- hsa-miR-125b-5p
- hsa-miR-1260b
- hsa-miR-128-3p
- hsa-miR-1287-5p
- hsa-miR-1303
- hsa-miR-130a-3p
- hsa-miR-130b-3p
- hsa-miR-130b-5p
- hsa-miR-132-3p
- hsa-miR-133b
- hsa-miR-140-5p
- hsa-miR-141-3p
- hsa-miR-145-5p
- hsa-miR-146a-5p
- hsa-miR-146b-5p
- hsa-miR-148b-3p
- hsa-miR-148b-5p
- hsa-miR-150-5p
- hsa-miR-152-3p
- hsa-miR-155-5p
- hsa-miR-15a-5p
- hsa-miR-15b-5p
- hsa-miR-16-5p
- hsa-miR-17-5p
- hsa-miR-181a-5p
- hsa-miR-181b-5p
- hsa-miR-181c-5p
- hsa-miR-183-5p
- hsa-miR-185-5p
- hsa-mir-186
- hsa-miR-186-5p
- hsa-miR-18a-3p
- hsa-miR-18a-5p
- hsa-miR-192-5p
- hsa-miR-193a-5p
- hsa-miR-193b-3p
- hsa-miR-195-5p
- hsa-miR-196a-5p
- hsa-miR-197-3p
- hsa-miR-199a-3p
- hsa-miR-199a-5p
- hsa-miR-19a-3p
- hsa-miR-19b-3p
- hsa-miR-200a-3p
- hsa-miR-200b-3p
- hsa-miR-200c-3p
- hsa-miR-203a-3p
- hsa-miR-204-5p
- hsa-miR-205-5p
- hsa-miR-206
- hsa-miR-20a-5p
- hsa-miR-21-5p
- hsa-miR-214-3p
- hsa-miR-215-5p
- hsa-miR-218-5p
- hsa-miR-221-3p
- hsa-miR-222-3p
- hsa-miR-224-5p
- hsa-miR-23a-3p
- hsa-miR-23b-3p
- hsa-miR-24-3p
- hsa-miR-26a-5p
- hsa-miR-26b-5p
- hsa-miR-27b-3p
- hsa-miR-28-5p
- hsa-miR-296-3p
- hsa-miR-29a-3p
- hsa-miR-29b-3p
- hsa-miR-30a-3p
- hsa-miR-30a-5p
- hsa-miR-30b-5p
- hsa-miR-30c-5p
- hsa-miR-30d-5p
- hsa-miR-30e-5p
- hsa-miR-31-5p
- hsa-miR-32-5p
- hsa-miR-320a-3p
- hsa-miR-320b
- hsa-miR-324-3p
- hsa-miR-324-5p
- hsa-miR-328-3p
- hsa-miR-330-5p
- hsa-miR-335-5p
- hsa-miR-340-5p
- hsa-miR-34a-5p
- hsa-miR-34b-3p
- hsa-miR-34b-5p
- hsa-miR-34c-5p
- hsa-miR-377-3p
- hsa-miR-378a-3p
- hsa-miR-423-3p
- hsa-miR-423-5p
- hsa-miR-424-5p
- hsa-miR-425-5p
- hsa-miR-429
- hsa-miR-449a
- hsa-miR-449b-5p
- hsa-miR-483-5p
- hsa-miR-484
- hsa-miR-489-3p
- hsa-miR-497-5p
- hsa-miR-503-5p
- hsa-miR-520b-3p
- hsa-miR-548b-3p
- hsa-miR-562
- hsa-miR-590-3p
- hsa-miR-615-3p
- hsa-miR-652-3p
- hsa-miR-663a
- hsa-miR-7-5p
- hsa-miR-744-5p
- hsa-miR-760
- hsa-miR-766-3p
- hsa-miR-769-3p
- hsa-miR-769-5p
- hsa-miR-877-5p
- hsa-miR-9-5p
- hsa-miR-92a-1-5p
- hsa-miR-92a-3p
- hsa-miR-92b-3p
- hsa-miR-93-3p
- hsa-miR-93-5p
- hsa-miR-96-5p
- hsa-miR-98-5p
- hsa-miR-99a-5p
